Organism: Homo sapiens
Source: Harmonizome dataset TargetScan Predicted Conserved microRNA Targets
Set type: microRNA
Association: target gene-microRNA associations predicted using conserved miRNA seed sequences
Measurement: association by computational motif search

Genes (199):
MAFG, VPS36, SPEM2, ETS2, SNX13, ENOSF1, LCE3D, ADCYAP1R1, KLF14, GRSF1, DSG1, EXO5, PRIMA1, POLD3, PEX2, TRIM8, HDDC3, CLK2, CBLN1, BCAN, FOXG1, ARHGAP30, ZNF182, CXCL12, SORBS1,
RTN2, WT1, CD302, LY75-CD302, FCGR3A, GSG1L, TEAD3, WWTR1, APH1A, GATA4, CLIP2, HMGCR, PTK2B, ACACA, MAP2K4, GET4, CPNE3, ELK1, CDYL2, ACTN4, GPBP1, SPRED3, SP8, TRAF3, SHC3,
EMSY, ADAM10, ATP6V0A1, C1orf21, PAPOLA, DYRK1A, MGAT3, GABBR2, MSI2, NR1H2, UBE2W, TGFBR3, CD3G, DBN1, MRTFB, PHF21A, MREG, HSPA12A, NOS1, SRSF3, TBC1D1, ZC3HAV1L, SEPTIN6, AGAP1, PDE1B,
SPRED1, FZD5, CELF2, OPN4, CALB1, SMPD3, TACC1, FBXO40, AHCYL2, RTL9, SPOCK1, FERRY3, EPB41, ESRRG, TSC22D3, NFYA, PRR29, UBE4A, CAMKK1, CHST11, FOXD1, RBM3, IP6K1, UBA6, SLC2A1,
XPO5, ST6GAL2, RCL1, EPHA10, SCYL3, DAB2IP, PRCP, MEF2D, ZIC4, TUB, CIMAP3, DIP2B, TREML2, KCNQ4, KCTD11, SHROOM3, MBD6, SMG1, TMEM129, C1GALT1, SLC17A7, GLIS2, PRR9, NECTIN1, CLDN19,
TANC2, RBM14, ZNF507, UBALD1, RCAN2, COL4A6, ZEB2, SYT12, PLAA, FAM76A, MOCS1, SSC4D, PSMA5, PRKCE, FKBP4, LENG8, MYBPHL, AKT2, METTL17, SMARCC2, STKLD1, MFN1, PCDH1, NXPE3, ZNF747,
HIPK2, PHF20, NOTCH2NLA, PRKAA1, ZNF385A, SEC14L5, SKAP2, CHD2, APBB2, SLC7A11, RAB4B, LIN52, AGBL4, PTGFRN, LIMD2, C6orf89, OLIG3, CCNG2, KMT2D, ZNF362, NUFIP2, RAF1, FAM131B, EIF4B, TRIM62,
LIN28A, POU2F1, PAPPA, CALCR, SLC26A9, NUCKS1, NPTXR, RIMS4, SYT2, STK4, SOBP, LINC03122, ATG7, RUNX1T1, MED1, TMEM26, TSHZ2, WNT7B, BTBD9, EAF1, NDST1, AAK1, NACC2, SH3BP2

Gene set: hsa-miR-3690
Link: http://www.targetscan.org/cgi-bin/targetscan/vert_70/targetscan.cgi?mirg=hsa-miR-3690
